Rudiger syndrome 1
Homo sapiens, DisGeNET, all sources

UMLS: C0406704
Class: Disease or Syndrome

Score 0.3 or more (1):
TP63

Score 0.1 to 0.3 (3):
- RPE65 (retinoid isomerohydrolase RPE65)
- UVRAG (UV radiation resistance associated)
- CKAP4 (cytoskeleton associated protein 4)

Score below 0.1, mostly text-mined (6):
- EEC1 (ectrodactyly, ectodermal dysplasia and cleft lip/palate syndrome 1)
- LRP1 (LDL receptor related protein 1)
- PMAIP1 (phorbol-12-myristate-13-acetate-induced protein 1)
- TP53 (tumor protein p53)
- DHRS3 (dehydrogenase/reductase 3)
- PRIMA1 (proline rich membrane anchor 1)
